microRNA set: positive regulation of immune complex clearance by monocytes and macrophages (GO:0090265)
Species: Rattus norvegicus
Database: miEAA, GO Annotations indirect mature

microRNAs (2):
- rno-miR-190a-5p
- rno-miR-27b-3p
